# Ruptured Lens Capsule MP:0008841

Organism: Mus musculus
Source: Enrichr library MGI Mammalian Phenotype Level 4 2024
Set type: genes associated with a phenotype
Resource: http://www.informatics.jax.org/

Genes (12):
- Bcar3 (breast cancer anti-estrogen resistance 3)
- Crygd (crystallin, gamma D)
- Gja8 (gap junction protein, alpha 8)
- Cryaa (crystallin, alpha A)
- Pxdn (peroxidasin)
- Tgfa (transforming growth factor alpha)
- Tdrd7 (tudor domain containing 7)
- Nhs (NHS actin remodeling regulator)
- Lim2 (lens intrinsic membrane protein 2)
- Cryga (crystallin, gamma A)
- Hsf4 (heat shock transcription factor 4)
- Sparc (secreted acidic cysteine rich glycoprotein)
